# maxillary sinus inflammation

Organism: Mus musculus
Source: Mouse Genome Informatics, Mammalian Phenotype annotations of single-gene genotypes

local accumulation of fluid, plasma proteins, and leukocytes in the maxillary sinuses

Genes whose perturbation gives this phenotype (3):
- Ulk4 (unc-51-like kinase 4): Ulk4<tm1Lex>/Ulk4<tm1Lex> PMID:21746835
- Nme5 (NME/NM23 family member 5): Nme5<tm1Lex>/Nme5<tm1Lex> PMID:21746835
- Kif27 (kinesin family member 27): Kif27<Gt(OST441915)Lex>/Kif27<Gt(OST441915)Lex> PMID:21746835

Identifier: MP:0030113
Synonyms: inflamed cheek sinuses; inflammation of the maxillary antrum; maxillary antritis; maxillary sinusitis
Parent terms: is a sinus inflammation
